# mitotic G1 DNA damage checkpoint signaling

Organism: Macaca mulatta
Source: Gene Ontology annotations
Aspect: biological process
Evidence codes: IEA electronic annotation; ISS sequence or structural similarity

A signal transduction process that contributes to a mitotic cell cycle G1/S transition DNA damage checkpoint.

Genes annotated directly (1):
- CCND1 (cyclin D1): involved in, IEA; ISS

Genes annotated directly: involved in, IEA (8):
FBXO31, PRKDC, RFWD3, RPA2, RPS27L, SDE2, TP53, WAC

Identifier: GO:0031571
Synonyms: intracellular signal transduction involved in G1 DNA damage checkpoint; intracellular signal transduction involved in G1/S DNA damage checkpoint; intracellular signal transduction pathway involved in G1 DNA damage checkpoint; intracellular signal transduction pathway involved in G1/S DNA damage checkpoint; intracellular signaling cascade involved in G1 DNA damage checkpoint; intracellular signaling cascade involved in G1/S DNA damage checkpoint
Parent terms: is a mitotic DNA damage checkpoint signaling; is a mitotic G1/S transition checkpoint signaling
